# DksA-related iModulon

Organism: Escherichia coli K-12 MG1655
Source: iModulonDB, dataset precise815
Method: independent component analysis of an RNA expression compendium
Expression variance explained: 0.81%

Member genes:
- yaaX (b0005): DUF2502 domain-containing protein YaaX [Function unknown]
- rnk (b0610): nucleoside diphosphate kinase regulator [Transcription]
- der (b2511): 50S ribosomal subunit stability factor [Translation, ribosomal structure and biogenesis]
- recX (b2698): RecA inhibitor RecX [Function unknown]
- ygcW (b2774): putative deoxygluconate dehydrogenase [Lipid transport and metabolism]
- dnaG (b3066): DNA primase [Replication, recombination and repair]
- deaD (b3162): ATP-dependent RNA helicase DeaD [Nucleotide transport and metabolism]
- greA (b3181): transcription elongation factor GreA [Transcription]
- obgE (b3183): GTPase ObgE [Function unknown]
- yhbE (b3184): inner membrane protein YhbE [Amino acid transport and metabolism]
- yigG (b3818): inner membrane protein
- yjaA (b4011): stress response protein [Function unknown]
- yjeT (b4176): DUF2065 domain-containing protein YjeT [Function unknown]

Category: Stringent Response
